Organism: Homo sapiens
Source: Harmonizome dataset GeneSigDB Published Gene Signatures
Set type: PubMedID
Association: gene-PubMedID associations by PubMedID of publication reporting gene signature
Measurement: association by data aggregation

Genes (90):
AKR1B10, AKR1B1P2, AKR1C2, AKR1C3, ALDH3A1, ALG3, ANXA3, AP2B1, ASRGL1, ASS1P9, ATP10B, B3GNT6, B4GALT2, BAALC, BBLN, BDKRB1, CABYR, CCK, CEACAM5, CIAO2B, COPZ2, CPE, CRACD, CSTA, CYP3A5,
CYP3A7, CYP4F11, DNAAF4, DNAJC12, EDEM3, EFHD2, ELAPOR1, ENTPD3, FAM27E3, FAM3D, FBXL7, FTL, FTLP3, FZD10, GALE, GALNT5, GALNT7, GAPDHP67, GAPDHP73, GPX2, GSTM3, HRK, HSDL2, ICA1, JAKMIP3,
KCNJ15, KRR1, LYPD3, MRPS12, MRPS18A, MSMB, MUC5AC, MUCL1, NQO1, OR1L3, PIR, POLD4, RAB15, RAB27A, RAB3B, RDH10, RNF175, SERPINB8, SFRP2, SLC12A2, SMCO4, SNAPC2, SNCA, SPP1, SPRR3,
STAU2, TALDO1, TCN1, TFF1, TKT, TMEM117, TOR2A, TPD52, TRIM16L, UCHL1, UGT1A6, UMOD, VSIG2, WDR83OS, ZDHHC12

Set: 19334046-TableS3a
Study: PMID:19334046
Link: http://genesigdb.org/genesigdb/signaturedetail.jsp?signatureId=19334046-TableS3a
